GO Biological Process Annotations 2025
Organism: Homo sapiens
Source: Harmonizome
curated annotations of genes with biological processes

neuromuscular process controlling posture: GCH1, PRRT2, TMEM150C
  Any process in which an organism voluntarily modulates its posture, the alignment of its anatomical parts. (Gene Ontology, GO_0050884)
adenosine catabolic process: ADA, ADA2, MAPDA
  The chemical reactions and pathways resulting in the breakdown of adenosine, adenine riboside, a ribonucleoside found widely distributed in cells of every type as the free nucleoside and in combination in nucleic acids and various nucleoside coenzymes. (Gene Ontology, GO_0006154)
phenylacetate catabolic process: ACAA1
  The chemical reactions and pathways resulting in the breakdown of phenylacetate. (Gene Ontology, GO_0010124)
pericyte cell differentiation: SPI1
sialic acid transport: SLC17A5
  The directed movement of sialic acid into, out of or within a cell, or between cells, by means of some agent such as a transporter or pore. (Gene Ontology, GO_0015739)
cellular response to tetrahydrofolate: SHMT1
gamma-aminobutyric acid secretion, neurotransmission: BEST1
prolactin secreting cell differentiation: PITX2
  The process in which a relatively unspecialized cell acquires specialized structural and/or functional features of a prolactin secreting cell. A prolactin secreting cell is an acidophilic cell of the anterior pituitary that produces prolactin. (Gene Ontology, GO_0060127)
GDP-mannose biosynthetic process: GMPPB, PMM1, PMM2, SLPI, TAC4
  The chemical reactions and pathways resulting in the formation of GDP-mannose, a substance composed of mannose in glycosidic linkage with guanosine diphosphate. (Gene Ontology, GO_0009298)
nephron tubule development: AQP11, HNF1B, MEF2C, MTSS1, OSR1, TFAP2B
  The progression of a nephron tubule over time, from its initial formation to the mature structure. A nephron tubule is an epithelial tube that is part of the nephron, the functional part of the kidney. (Gene Ontology, GO_0072080)
peptide biosynthetic process: DMD, FURIN, PCSK1, PCSK5
  The chemical reactions and pathways resulting in the formation of peptides, compounds of 2 or more (but usually less than 100) amino acids where the alpha carboxyl group of one is bound to the alpha amino group of another. This may include the translation of a precursor protein and its subsequent processing into a functional peptide. (Gene Ontology, GO_0043043)
calcitonin catabolic process: ECE1
  The chemical reactions and pathways resulting in the breakdown of the peptide calcitonin. (Gene Ontology, GO_0010816)
primary heart field specification: MEF2C
  The process that results in the delineation of a specific region of the lateral mesoderm into the area which will form the primary beating heart tube. In mammals the primary heart field gives rise to the left ventricle. (Gene Ontology, GO_0003138)
lysobisphosphatidic acid metabolic process: ABHD6, ACP6
  The chemical reactions and pathways involving a lysobisphosphatidic acid. A lysobisphosphatidic acid is a lysophosphatidic acid having the unusual property of a phosphodiester moiety linked to positions sn-1 and sn1' of glycerol; and two additional fatty acids esterified to the glycerol head group. (Gene Ontology, GO_2001311)
positive regulation of blood vessel remodeling: SLC48A1, TMBIM1
  Any process that activates or increases the frequency, rate or extent of blood vessel remodeling. (Gene Ontology, GO_2000504)
nucleobase-containing compound catabolic process: ENTPD4, ENTPD7, NUDT15
  The chemical reactions and pathways resulting in the breakdown of nucleobases, nucleosides, nucleotides and nucleic acids. (Gene Ontology, GO_0034655)
chorion development: E2F7, E2F8
  The biological process whose specific outcome is the progression of a chorion from an initial condition to its mature state. This process begins with the formation of the structure and ends with the mature structure. The chorion is an extraembryonic membrane. (Gene Ontology, GO_0060717)
leukotriene D4 catabolic process: DPEP1, DPEP2
regulation of artery morphogenesis: MDK, NFATC3, RTN4
positive regulation of hair follicle maturation: GALP, TGFB2
  Any process that activates or increases the frequency, rate or extent of hair follicle maturation. (Gene Ontology, GO_0048818)
renal water transport: AQP6, HAS2, HYAL2, MINDY4
  The directed movement of water (H2O) by the kidney. (Gene Ontology, GO_0003097)
negative regulation of centriole-centriole cohesion: NEK2
  Any process that stops, prevents or reduces the frequency, rate or extent of centriole-centriole cohesion. (Gene Ontology, GO_1903126)
pericardium morphogenesis: BMP5, BMP7, DLL4, FLRT3, NOTCH1, TBX20
  The process in which the anatomical structure of the pericardium is generated and organized. (Gene Ontology, GO_0003344)
protein sulfation: CHST4, CHST5, HS3ST5, TPST2
  The addition of a sulfate group as an ester to a protein amino acid. (Gene Ontology, GO_0006477)
positive regulation of dopamine secretion: CHRNB2, GDNF
  Any process that activates or increases the frequency, rate or extent of the regulated release of dopamine. (Gene Ontology, GO_0033603)
establishment of monopolar cell polarity: FOXJ1, FSCN1, PATJ, PTGES2, SCRIB
  The specification and formation of monopolar intracellular organization or cell growth patterns. Monopolar cell organization is directional organization along an axis. (Gene Ontology, GO_0061162)
starch metabolic process: MGAM
  The chemical reactions and pathways involving starch, the most important reserve polysaccharide in plants. It is a glucan consisting of two components, amylose and amylopectin, which are both glucose homopolymers. Starch is synthesized as a temporary storage form of carbon and can be catabolized to produce sucrose. (Gene Ontology, GO_0005982)
complement activation, classical pathway: C1QA, C1QB, C1QC, C1R
  Any process involved in the activation of any of the steps of the classical pathway of the complement cascade which allows for the direct killing of microbes, the disposal of immune complexes, and the regulation of other immune processes. (Gene Ontology, GO_0006958)
pyridine nucleotide metabolic process: NAXE
  The chemical reactions and pathways involving a pyridine nucleotide, a nucleotide characterized by a pyridine derivative as a nitrogen base. (Gene Ontology, GO_0019362)
telomere assembly: ACD, POT1, TINF2, WRAP53
  A cellular process that results in the aggregation, arrangement and bonding together of a set of components to form a telomere at a non-telomeric double-stranded DNA end. A telomere is a terminal region of a linear chromosome that includes telomeric DNA repeats and associated proteins. (Gene Ontology, GO_0032202)
